# NRL (neural retina leucine zipper)

Organism: Homo sapiens
Source: ChEA3 tissue library, prostate
Content: genes co-expressed with the factor in samples of this tissue

Co-expressed genes (300):
RP11-266L9.4, HDDC3, SLC25A11, PRSS36, SNRNP25, ECI1, FAM174C, ZNHIT2, SLC39A3, FBXL15, TAF6L, ETV2, RP5-1028K7.3, MCAT, KBTBD4, ANTKMT, ACADS, OXLD1, TMEM186, C19orf73, YIF1B, PEX16, LAGE3, MPDU1, ALG1,
KRT10-AS1, ECHS1, SURF1, MRM3, ACOT2, UQCC6, SHBG, COX5A, APRT, STK32C, HMBS, TST, HINT2, THAP10, RGS9BP, PIH1D2, DDX28, AC007325.4, ZNF511, MRPL12, MRPL57, NAXE, GALR2, NT5M, TKFC,
NKIRAS2, ABCA17P, CLYBL, SNX11, DNLZ, EID2, PCCB, POLR2E, SLC25A10, PRDM12, RSPH14, IGFLR1, MSRB1, MIF4GD, GARIN5A, GAMT, TIGD3, TLCD1, SCAND1, ATPAF2, NDN, NUDT16L1, NSMCE3, EEF1AKMT1, FAHD1,
PIERCE1, ACOT1, GCAT, MPND, DGCR6L, WRAP53, UQCR11, GSC, GLTPD2, DPCD, MLST8, FRAT1, INTS5, KCNE2, TXNL4A, CISD3, YWHAE, RDM1, NUDT8, TUFM, ZC2HC1C, TBCB, TEX22, EMC9, ZNF287,
SMUG1, MYL11, ARPIN-AP3S2, NAGA, HSD17B10, UBL7, SMIM45, MRPS12, SAC3D1, LRFN2, CLDND2, THAP8, LSM4, RFXAP, PAM16, SYCE2, RITA1, NDUFAF1, PEX11G, SRR, TMEM187, MPP2, SCO2, ST20-MTHFS, ANAPC11,
EID1, SWI5, DLL3, JPT1, TIMM10, MRPL38, TXN2, NLE1, PARD6A, IMP3, PDXP, SDHAF1, HPR, NDUFAF8, VMO1, UQCC4, RNF187, GSTZ1, TSFM, UNC45A, RMDN3, SFXN4, CHID1, P3H4, TLE6,
EMC6, MB, MRPL49, SPG21, PEX12, PRDX2, AF131216.1, CCDC87, MRPS16, ATP5F1D, LDHD, NT5C3B, VPS33B, UQCRFS1, DHRS4L1, NDUFS3, CDK5, F12, ADCK2, MRPL40, USP2, CBX8, MTHFS, MRPS7, MRPL10,
C11orf71, PNMA6B, RPP25L, AKIP1, MAGEA6, CHST14, PNMA6A, UROS, CSAG1, PTPMT1, NAA38, LRRC46, IL17D, NHLRC4, CYB5D2, MPI, PEX39, COX8A, LAMTOR1, APEH, DOLK, ISCA2, MAGEA3, NUBP2, FANCF,
METTL26, MIF, PHYH, FGFBP3, FLYWCH2, GSS, CLPP, ATP5MG, TMEM208, MAGEA12, CDIP1, RPS19BP1, PAGR1, DNAAF8, DDT, MESP2, MAGEA2, ASPHD1, YARS2, RPUSD2, COA4, RPUSD1, FKBPL, HSD17B8, NIPSNAP1,
C9orf43, GAPDHP52, RPA1, NDUFA1, JMJD4, NUDT14, COMT, ENDOG, MTCH2, AHCY, RNASEH2C, SMKR1, GCHFR, MRPL16, ESRRA, FRAT2, NDUFAB1, NABP2, MPG, CDPF1, POP5, SIRT4, LYSET, SPIN2B, MEX3B,
AC004754.3, GET3, MRPL51, AP1M2, TOMM22, PIERCE2, HPS6, MRPL21, EEF2KMT, VPS25, RP11-178C3.1, SHMT1, MRPL34, HAGHL, THEM6, FH, DDX49, MCRIP2, POP7, AIF1L, ODAD3, ZBTB42, ATG4D, KCTD5, TRPM2,
MLX, DOLPP1, CDKN2D, TRAPPC4, AC018755.16, UBE2S, NEIL2, DYNLRB2, SMPD1, PYCR1, ATP5MJ, UFSP1, MRPL54, HAGH, USP5, NLRX1, CMC4, ROM1, SRSF8, ECH1, MDH2, COX6A1, XTBD1, PSMD3, NUDT2
